Organism: Homo sapiens
Source: Enrichr library CCLE Proteomics 2020
Set type: proteins with high abundance in a cell line or tissue by mass spectrometry
Resource: https://portals.broadinstitute.org/ccle

Genes (505):
AASDH, ABCB11, ABHD4, ABT1, ACAD10, ACAD8, ACAD9, ACADL, ACOT8, ADAM12, ADGRB1, AGGF1, AGPAT2, AMFR, ANAPC11, ANKLE2, ANKRD18B, ANKRD22, ANKRD35, ANKRD36, AP1M2, APLP2, APOH, AQR, ARHGAP11A,
ARL6IP1, ARMC10, ATAD1, ATAD3B, ATAD3C, ATG9B, ATP2A2, ATP2C1, ATP8B1, BAZ1A, BCL2L1, BEND5, BET1, BNIP1, BRI3BP, BUB1, BUD13, C18ORF21, C19orf33, CACTIN, CAPRIN2, CASD1, CAV1, CCDC59, CCDC71L,
CCDC86, CCNE1, CCNK, CCNL2, CCNT2, CDC5L, CDCP1, CDH1, CDH12, CDIN1, CDK11B, CENPN, CENPO, CENPP, CEPT1, CFAP20, CHLSN, CIRBP, CISD1, CLDN18, CLDN4, CLDN6, CLPX, CMTR2, CNTROB,
CPSF7, CRNKL1, CRYBG1, CSGALNACT2, CSNK1G1, CSNK2A1, CSNK2A2, CTCF, CTDP1, CTDSPL2, CTNNA1, CTNNA2, CTNNB1, CTNNBL1, CUX1, CYB5A, CYB5B, DAAM1, DDOST, DDRGK1, DDX10, DDX23, DDX24, DDX28, DDX39A,
DDX47, DDX49, DDX51, DDX52, DDX54, DDX55, DHRS7B, DHX38, DIABLO, DKC1, DLD, DNAJB12, DNAJC16, DPM1, DUSP14, EBAG9, EFTUD2, EI24, EIF2AK1, EIF3J, ELOVL5, EMC3, EMG1, ENKD1, ENTPD4,
ERAP2, ERGIC2, ERGIC3, ERLIN1, ERN1, ESF1, ESRP1, ESYT1, ETS2, ETV6, EXOSC10, EXOSC3, FAM20C, FAM241A, FAM241B, FCF1, FDFT1, FOSL1, FOXRED1, FREM1, FRMD5, FUT8, GALNT10, GALNT3, GANAB,
GATAD1, GJB3, GLRX5, GNG10, GOLM2, GOT2, GPAT3, GTF3C1, GTF3C2, GTF3C4, GTPBP10, GTPBP8, GZF1, H1-5, H2AC21, H2AX, H2BC11, H2BC14, H3C1, H4C1, HERPUD1, HERPUD2, HMGA1, HMGN2, HMGN4,
HMOX2, HNRNPR, HNRNPUL1, HNRNPUL2, HYOU1, IDS, IFT70A, INO80, INTS14, INTS15, INTS4, INTS6, ITGA10, ITGA2, JAK2, JUNB, KDF1, KDM2A, KDM5A, KDSR, KGD4, KHDRBS1, KIAA0319L, KLF4, KMT2A,
KRR1, L3MBTL2, LAMA3, LAMB3, LAMC2, LARP7, LBR, LCLAT1, LDAH, LEMD2, LPCAT1, LPCAT3, LRCH4, LSG1, LY96, MACROH2A1, MACROH2A2, MAFG, MAFK, MAGOHB, MAN2B2, MAPK12, MBD4, MBTPS2, MCM2,
MCM5, MCM6, MCM7, ME3, MECOM, MED14, MED20, MED31, MEN1, MEPCE, MET, MGST1, MICAL2, MIDN, MIGA2, MMAB, MMS22L, MPPE1, MRPL1, MRPL14, MRPL15, MRPL18, MRPL2, MRPL20, MRPL22,
MRPL3, MRPL32, MRPL33, MRPL4, MRPL51, MRPL58, MRPL9, MRPS17, MRPS18A, MRPS21, MRPS9, MRRF, MSH3, MSL2, MSL3, MST1R, MTERF1, MTREX, MUC4, MUM1, MUS81, MYL11, MYLK3, NAALADL2, NAGS,
NCBP1, NCBP3, NCCRP1, NCEH1, NCKAP5, NEMP1, NFKBIL1, NIP7, NIPAL1, NIPSNAP3A, NLRP1, NOL11, NOM1, NOP14, NOP2, NOP58, NPHP4, NSDHL, NSMCE1, NUDT21, NXF1, OCIAD2, OGT, ORC1, OSBPL8,
PAK1IP1, PAPPA, PARP16, PCED1B, PDF, PDIA3, PDILT, PGAM5, PGAP2, PHB2, PHF19, PHLPP2, PIGB, PIGH, PIGL, PIGQ, PIGW, PLRG1, PLSCR3, PLXNA4, PNPLA8, POLR2A, POP1, POP4, PPIB,
PPP1R10, PREB, PRKDC, PRKRIP1, PRPF3, PRPF38A, PRPF38B, PRPF6, PRPF8, PTBP1, PTBP3, QSOX2, RAB10, RAB11B, RAB15, RAB1B, RAB1C, RAB21, RAB2A, RAB35, RAB6A, RAB8A, RASA1, RBM25, RBM39,
RBMX2, RCE1, RDH11, REEP4, REV1, REXO4, RFX1, RNF17, RPN1, RPN2, RPS6KA4, RPUSD4, RSL24D1, RUSC1, RUSC2, SAMD9, SART3, SCARF1, SDAD1, SEC61A1, SEC61B, SEMA3A, SENP1, SENP5, SERPINB5,
SETD5, SF3B3, SFSWAP, SGIP1, SIGIRR, SIRT7, SLC10A7, SLC12A5, SLC25A10, SLC25A24, SLC25A3, SLC25A40, SLC25A5, SLC35A3, SLC35B3, SLC35C1, SLC35F2, SLC35G2, SLC37A4, SLC38A1, SLC46A1, SLC71A2, SLC9A7, SLCO4A1, SLTM,
SLX4IP, SMARCA5, SMCHD1, SMU1, SNIP1, SNRNP200, SNRNP35, SNRPA, SNRPD2, SNRPE, SPAG1, SPCS2, SPCS3, SRFBP1, ST14, ST7, STAG1, STC2, STEAP1, STT3A, STX5, STYXL2, SUN1, SUZ12, SYCP1,
SYPL1, TAF11, TBC1D31, TERF1, TERF2, TES, TFAM, THAP11, THAP12, THOC1, THOC2, THOC5, THOC6, TIGD1, TIGD2, TIMM10, TIMM21, TM9SF3, TMCC3, TMED10, TMED2, TMED4, TMED9, TMEM165, TMEM167B,
TMEM168, TMEM214, TMEM41A, TMEM70, TMEM87A, TMTC3, TMX3, TOMM5, TOMM7, TOMM70, TOP1, TOP1MT, TOR1A, TRA2A, TRIB3, TRMT2B, TRMT61B, TRPC1, TSHZ1, TUT1, UBE4A, UBXN4, USP9Y, UTP11, UTP15,
UTP25, UTP4, VAPA, VEZT, VRK1, WDR43, WDR75, WIZ, WWP2, XAB2, XRN2, YARS2, YIPF4, ZBTB1, ZBTB11, ZCCHC10, ZDHHC7, ZFTA, ZNF146, ZNF22, ZNF276, ZNF280C, ZNF280D, ZNF384, ZNF407,
ZNF512, ZNF568, ZNF701, ZNF747, ZW10

Gene list: EBC1 LUNG TenPx05
